extraembryonic mesoderm
Mus musculus, Alliance of Genome Resources curated wild-type expression

Identifier: EMAPA:31862
Parent terms: is a mesoderm; part of extraembryonic component
Child terms with annotated genes: amniotic fold mesoderm (6); yolk sac mesoderm (90); allantois mesoderm (24); amnion mesoderm (15); chorion mesoderm (14)
Aspect: anatomical structure

Genes expressed here (62):
- Ezh2 (enhancer of zeste 2 polycomb repressive complex 2 subunit): (TS11, immunohistochemistry) PMID:21630475
- Gata2 (GATA binding protein 2): (TS11, knock-in reporter) PMID:16461905; (TS11, RNA in situ) PMID:9028937; 1 more
- Aplnr (apelin receptor): (TS10, RNA in situ) PMID:19574549
- Cripto (cripto, EGF-CFC family member): (TS11, RNA in situ) PMID:7881126
- Eomes (eomesodermin): (TS11, knock-in reporter) PMID:33420489; (TS10, immunohistochemistry) PMID:33420489
- Srf (serum response factor): (TS11, immunohistochemistry) PMID:9799237
- Wnt11 (WNT family member 11): (TS11, RNA in situ) PMID:8951078
- Popdc2 (popeye domain containing 2): (TS10, knock-in reporter) PMID:18189275; (TS11, knock-in reporter) PMID:18189275
- T (brachyury, T-box transcription factor T): (TS10, immunohistochemistry) PMID:16545989; (TS11, RT-PCR) PMID:15175265; 2 more
- Epor (erythropoietin receptor): (TS10, immunohistochemistry)
- Tek (TEK receptor tyrosine kinase): (TS11, RNA in situ) PMID:7647376
- Ifitm1 (interferon induced transmembrane protein 1): (TS10, RNA in situ) PMID:14516695
- Gata1 (GATA binding protein 1): (TS10, RNA in situ) PMID:9028937; (TS11, RNA in situ) PMID:9028937
- Prrx2 (paired related homeobox 2): (TS10, RNA in situ) PMID:7683282
- Emb (embigin): (TS11, RNA in situ) PMID:9639355
- Tbx4 (T-box 4): (TS10, RNA in situ) PMID:21932311
- Phlda2 (pleckstrin homology like domain, family A, member 2): (TS10, RNA in situ) PMID:12141432
- Taf10 (TATA-box binding protein associated factor 10): (TS11, RNA in situ) PMID:12773572
- Bmp2 (bone morphogenetic protein 2): (TS10, RNA in situ) PMID:24633704
- Flt1 (FMS-like tyrosine kinase 1): (TS11, knock-in reporter) PMID:8875071
- Kdr (kinase insert domain protein receptor): (TS11, RNA in situ) PMID:7647376; (TS11, RNA in situ) PMID:32521258; 4 more
- Evx1 (even-skipped homeobox 1): (TS10, RNA in situ) PMID:1349539
- Bmpr1a (bone morphogenetic protein receptor, type 1A): (TS11, RNA in situ) PMID:14633973
- Ccnd3 (cyclin D3): (TS10, RNA in situ) PMID:9603423; (TS10, RNA in situ)
- Reep6 (receptor accessory protein 6): (TS11, RNA in situ) PMID:17576135
- Hspg2 (perlecan (heparan sulfate proteoglycan 2)): (TS11, immunohistochemistry) PMID:11084655; (TS11, RNA in situ) PMID:15895400
- Mixl1 (Mix paired-like homeobox): (TS10, RNA in situ) PMID:11084649
- Rarg (retinoic acid receptor, gamma): (TS11, RNA in situ) PMID:9097025
- Dppa3 (developmental pluripotency-associated 3): (TS10, RNA in situ) PMID:15937476
- Nid2 (nidogen 2): (TS11, RNA in situ) PMID:15895400
- Rara (retinoic acid receptor, alpha): (TS11, RNA in situ) PMID:9097025
- Lama1 (laminin, alpha 1): (TS11, RNA in situ) PMID:15895400
- Ahnak (AHNAK nucleoprotein): (TS10, RNA in situ) PMID:11284963; (TS11, RNA in situ) PMID:11284963
- Lmo2 (LIM domain only 2): (TS10, RNA in situ) PMID:9028937
- Pecam1 (platelet/endothelial cell adhesion molecule 1): (TS11, immunohistochemistry) PMID:11798067
- Pou5f1 (POU domain, class 5, transcription factor 1): (TS11, immunohistochemistry) PMID:18213575; (TS10, immunohistochemistry) PMID:18213575
- Twist1 (twist basic helix-loop-helix transcription factor 1): (TS11, RNA in situ) PMID:7547472; (TS10, RNA in situ) PMID:7547472
- H19 (H19, imprinted maternally expressed transcript): (TS11, RNA in situ) PMID:11284963
- Tle4 (transducin-like enhancer of split 4): (TS11, RNA in situ) PMID:8892234
- Mest (mesoderm specific transcript): (TS11, RNA in situ)
- Amot (angiomotin): (TS11, RNA in situ) PMID:17576135
- Lamb1 (laminin B1): (TS11, RNA in situ) PMID:15895400
- Fgf3 (fibroblast growth factor 3): (TS10, RNA in situ) PMID:11566864; (TS10, RNA in situ) PMID:1618140; 2 more
- Cyp26a1 (cytochrome P450, family 26, subfamily a, polypeptide 1): (TS10, RNA in situ) PMID:9250660
- Ric8a (RIC8 guanine nucleotide exchange factor A): (TS11, immunohistochemistry) PMID:21069829
- Prdm1 (PR domain containing 1, with ZNF domain): (TS10, RNA in situ) PMID:15937476
- Elof1 (ELF1 homolog, elongation factor 1): (TS11, knock-in reporter) PMID:31276560
- Apln (apelin): (TS10, RNA in situ) PMID:19574549
- Smad1 (SMAD family member 1): (TS10, knock-in reporter) PMID:12351174
- Wnt3a (WNT family member 3A): (TS11, RNA in situ) PMID:8887323
- Gata4 (GATA binding protein 4): (TS11, knock-in reporter) PMID:30530745
- Cdx4 (caudal type homeobox 4): (TS11, immunohistochemistry) PMID:7734393
- Parm1 (prostate androgen-regulated mucin-like protein 1): (TS11, RNA in situ) PMID:22766399
- Sdc1 (syndecan 1): (TS11, immunohistochemistry) PMID:1765004
- Fgfr2 (fibroblast growth factor receptor 2): (TS11, RNA in situ) PMID:1667382
- Col4a1 (collagen, type IV, alpha 1): (TS11, RNA in situ) PMID:15895400
- Tal1 (T cell acute lymphocytic leukemia 1): (TS11, immunohistochemistry) PMID:8118024; (TS10, RNA in situ) PMID:9028937
- Pdgfra (platelet derived growth factor receptor, alpha polypeptide): (TS11, RNA in situ) PMID:1292572
- Hand1 (heart and neural crest derivatives expressed 1): (TS11, RNA in situ) PMID:7649392
- Ccnd2 (cyclin D2): (TS11, RNA in situ) PMID:11284963
- Bmp4 (bone morphogenetic protein 4): (TS11, RNA in situ) PMID:23521771; (TS11, RNA in situ) PMID:10431240; 6 more
- Hoxd1 (homeobox D1): (TS11, RNA in situ) PMID:1356009

Further genes annotated to more specific terms (83):
- Abcg2 (ATP binding cassette subfamily G member 2 (Junior blood group))
- Ablim1 (actin-binding LIM protein 1)
- Aff1 (AF4/FMR2 family, member 1)
- Atrx (ATRX, chromatin remodeler)
- Bmp7 (bone morphogenetic protein 7)
- Brpf1 (bromodomain and PHD finger containing, 1)
- Cd34 (CD34 antigen)
- Cdh5 (cadherin 5)
- Cdx2 (caudal type homeobox 2)
- Chst15 (carbohydrate sulfotransferase 15)
- Cited2 (Cbp/p300-interacting transactivator, with Glu/Asp-rich carboxy-terminal domain, 2)
- Cited4 (Cbp/p300-interacting transactivator, with Glu/Asp-rich carboxy-terminal domain, 4)
- Cnbp (cellular nucleic acid binding protein)
- Cxcr4 (C-X-C motif chemokine receptor 4)
- Ecsit (ECSIT signalling integrator)
- Egfl7 (EGF-like domain 7)
- Elk3 (ETS transcription factor ELK3)
- Epb42 (erythrocyte membrane protein band 4.2)
- Epo (erythropoietin)
- Erg (ETS transcription factor)
- Flvcr1 (feline leukemia virus subgroup C cellular receptor 1)
- Fn1 (fibronectin 1)
- Foxf1 (forkhead box F1)
- Foxh1 (forkhead box H1)
- Gata3 (GATA binding protein 3)
- Gcnt2 (glucosaminyl (N-acetyl) transferase 2)
- Grn (granulin)
- Hba (hemoglobin alpha chain complex)
- Hba-x (hemoglobin X, alpha-like embryonic chain in Hba complex)
- Hbb-b1 (hemoglobin, beta adult major chain)
- Hbb-b2 (hemoglobin, beta adult minor chain)
- Hbb-bh1 (hemoglobin Z, beta-like embryonic chain)
- Hbb-y (hemoglobin Y, beta-like embryonic chain)
- Hhex (hematopoietically expressed homeobox)
- Ifitm3 (interferon induced transmembrane protein 3)
- Igf2 (insulin-like growth factor 2)
- Igf2r (insulin-like growth factor 2 receptor)
- Ikzf1 (IKAROS family zinc finger 1)
- Ikzf2 (IKAROS family zinc finger 2)
- Inka1 (inka box actin regulator 1)
- Itga2b (integrin alpha 2b)
- Jdp2 (Jun dimerization protein 2)
- Lrp2 (low density lipoprotein receptor-related protein 2)
- Mapk1 (mitogen-activated protein kinase 1)
- Mapk3 (mitogen-activated protein kinase 3)
- Mmp9 (matrix metallopeptidase 9)
- Mmrn2 (multimerin 2)
- Ms4a3 (membrane-spanning 4-domains, subfamily A, member 3)
- Msx1 (msh homeobox 1)
- Msx2 (msh homeobox 2)
- Notch1 (notch 1)
- Pitx1 (paired-like homeodomain transcription factor 1)
- Ran (RAN, member RAS oncogene family)
- Rasip1 (Ras interacting protein 1)
- Reln (reelin)
- Runx1 (runt related transcription factor 1)
- Runx2 (runt related transcription factor 2)
- Runx3 (runt related transcription factor 3)
- Sgpl1 (sphingosine phosphate lyase 1)
- Slc2a1 (solute carrier family 2 (facilitated glucose transporter), member 1)
- Slc39a8 (solute carrier family 39 (metal ion transporter), member 8)
- Slc43a1 (solute carrier family 43, member 1)
- Smad5 (SMAD family member 5)
- Smarca4 (SWI/SNF related, matrix associated, actin dependent regulator of chromatin, subfamily a, member 4)
- Smox (spermine oxidase)
- Snai2 (snail family zinc finger 2)
- Sox17 (SRY (sex determining region Y)-box 17)
- Sox18 (SRY (sex determining region Y)-box 18)
- Sox7 (SRY (sex determining region Y)-box 7)
- Tbx20 (T-box 20)
- Tbx3 (T-box 3)
- Tcf12 (transcription factor 12)
- Tec (tec protein tyrosine kinase)
- Thbd (thrombomodulin)
- Tmem14c (transmembrane protein 14C)
- Tmod1 (tropomodulin 1)
- Tspan32 (tetraspanin 32)
- Vegfa (vascular endothelial growth factor A)
- Vezf1 (vascular endothelial zinc finger 1)
- Vps26a (VPS26 retromer complex component A)
- Wnt5a (WNT family member 5A)
- Zfp423 (zinc finger protein 423)
- Zfpm1 (zinc finger protein, multitype 1)
